Organism: Homo sapiens
Source: miEAA, miRWalk GO mature

microRNAs (18):
hsa-miR-320a-3p, hsa-miR-103a-3p, hsa-miR-186-5p, hsa-miR-155-5p, hsa-miR-193b-3p, hsa-miR-21-5p, hsa-miR-128-3p, hsa-miR-124-3p, hsa-miR-183-5p, hsa-miR-375-3p, hsa-miR-9-5p, hsa-miR-16-5p, hsa-miR-423-5p, hsa-miR-335-5p, hsa-miR-17-5p, hsa-miR-92a-3p, hsa-miR-17-3p, hsa-miR-324-5p

microRNA set: GO0000042 protein targeting to golgi
